Gene list: fumarate reductase complex
Species: Homo sapiens
Database: Harmonizome dataset COMPARTMENTS Curated Protein Localization Evidence Scores
Description: A membrane-bound flavoenzyme complex consisting of four subunits, A, B, C, and D. A and B comprise the membrane-extrinsic catalytic domain and C (InterPro:IPR003510; InterPro:IPR004224) and D (InterPro:IPR003418) link the catalytic centers to the electron-transport chain. This family consists of the 13 kDa hydrophobic subunit D. This component may be required to anchor the catalytic components of the fumarate reductase complex to the cytoplasmic membrane. Fumarate reductase couples the reduction of fumarate to succinate to the oxidation of quinol to quinone, in a reaction opposite to that catalyzed by the related complex II of the respiratory chain (succinate dehydrogenase-(ubiquinone)). (Gene Ontology, GO_0045283)
Set type: cellular component
Association: protein-cellular component associations by integrating evidence from manual literature curation
Measurement: association by literature curation

Genes (4):
- SDHA (succinate dehydrogenase complex flavoprotein subunit A)
- SDHC (succinate dehydrogenase complex subunit C)
- SDHB (succinate dehydrogenase complex iron sulfur subunit B)
- SDHD (succinate dehydrogenase complex subunit D)
